Organism: Homo sapiens
Source: singleCellBase
Tissue: Heart

Markers, PMID 33086873 (3):
CXCL1, CXCL3, PTX3

Markers, PMID 31589297 (4):
- FCN1 (ficolin 1)
- S100A4 (S100 calcium binding protein A4)
- S100A8 (S100 calcium binding protein A8)
- S100A9 (S100 calcium binding protein A9)

Cell type: Monocytes, Heart
Subtypes: Monocytic cells
Papers: Cell-Type Transcriptome Atlas of Human Aortic Valves Reveal Cell Heterogeneity and Endothelial to Mesenchymal Transition Involved in Calcific Aortic Valve Disease | Cell atlas of the foetal Human heart and implications for autoimmune-mediated congenital heart block
